syncytiotrophoblast cell differentiation involved in labyrinthine layer development (GO:0060715)
Mus musculus, miEAA, GO Annotations indirect mature

microRNAs (15):
mmu-miR-344e-3p mmu-miR-128-3p mmu-miR-669f-3p mmu-miR-369-3p mmu-miR-362-3p mmu-miR-374b-5p mmu-miR-329-3p mmu-miR-466m-3p mmu-miR-673-5p mmu-miR-188-3p mmu-miR-410-3p mmu-miR-466f-3p mmu-miR-466o-3p mmu-miR-344d-3p mmu-miR-466i-3p
